# histone benzoyllysine debenzoylase activity

Organism: Bos taurus
Source: Gene Ontology annotations
Aspect: molecular function
Evidence codes: IEA electronic annotation

Catalysis of the reaction: N(6)-benzoyl-L-lysyl-[protein] + NAD+ + H2O = 2''-O-benzoyl-ADP-D-ribose + nicotinamide + L-lysyl-[protein].

Genes annotated directly (1):
- SIRT2 (sirtuin 2): enables, IEA

Identifier: GO:0140228
Parent terms: is a histone modifying activity
